Organism: Candida parapsilosis CDC317
Source: Gene Ontology annotations
Aspect: cellular component
Evidence codes: IEA electronic annotation

Genes annotated directly (1):
- LEU1: part of, IEA

GO term: 3-isopropylmalate dehydratase complex
A heterodimeric enzyme complex composed of subunits leuC and leuD. Catalyzes the isomerization between 2-isopropylmalate and 3-isopropylmalate, via the formation of 2-isopropylmaleate.
Identifier: GO:0009316
Synonyms: isopropylmalate isomerase complex
Parent terms: is a catalytic complex; part of cytosol
